Pathway: glycogen biosynthetic pathway
Species: Rattus norvegicus
Database: Rat Genome Database Pathway Ontology annotations
Description: Those metabolic reactions leading to the biosynthesis of glycogen, a highly branched polysaccharide. Glycogen is the storage form of glucose in the cell; it represents an energy reserve that can be mobilized when and where there is a need for glucose.
Identifier: PW:0000532
Parent terms: is a glycogen metabolic pathway; is a glucose storage pathway
Evidence codes: IDA direct assay; ISO sequence orthology

Genes annotated directly (18):
- Ppp1r3b (protein phosphatase 1, regulatory subunit 3B): IDA PMID:11716774; IDA PMID:7720853; ISO PMID:14715909
- Ppp1ca (protein phosphatase 1 catalytic subunit alpha): IDA PMID:7720853; ISO PMID:14715909
- Gyg1 (glycogenin 1): IDA PMID:10710493; IDA PMID:8224611
- Gys1 (glycogen synthase 1): IDA PMID:6449198; ISO PMID:12297270
- Gbe1 (1,4-alpha-glucan branching enzyme 1): IDA PMID:6449198
- Ppp1cc (protein phosphatase 1 catalytic subunit gamma): ISO PMID:14715909
- Pgm2 (phosphoglucomutase 2): ISO PMID:9549096
- Gsk3b (glycogen synthase kinase 3 beta): ISO PMID:17530463
- Gys2 (glycogen synthase 2): IDA PMID:15138155; IDA PMID:6449198; ISO PMID:12297270
- Gck (glucokinase): IDA PMID:15138155
- Ppp1r3e (protein phosphatase 1, regulatory subunit 3E): IDA PMID:15752363
- Pgm1 (phosphoglucomutase 1): ISO PMID:9549096
- Gsk3a (glycogen synthase kinase 3 alpha): ISO PMID:17530463
- Ppp1cb (protein phosphatase 1 catalytic subunit beta): IDA PMID:7720853; ISO PMID:14715909
- Ppp1r3c (protein phosphatase 1, regulatory subunit 3C): IDA PMID:11716774
- Ppp1r3d (protein phosphatase 1, regulatory subunit 3D): IDA PMID:11716774
- Pgm3 (phosphoglucomutase 3): ISO PMID:9549096
- Ppp1r3a (protein phosphatase 1, regulatory subunit 3A): ISO PMID:14715909
